early endosome to late endosome transport
Candida albicans SC5314, Gene Ontology annotations

The directed movement of substances, in membrane-bounded vesicles, from the early sorting endosomes to the late sorting endosomes.

Identifier: GO:0045022
Parent terms: is a vesicle-mediated transport between endosomal compartments
Aspect: biological process
Evidence codes: IBA biological aspect of ancestor

Genes annotated directly (1):
- CAALFM_C202840CA (uncharacterized protein): involved in, IBA
